PFOCR Pathway Figure Associations 2024
Organism: Homo sapiens
Source: Harmonizome
Sets of genes/proteins extracted from pathway figures in research publications using optical character recognition, updated for 2024

PMC11356816__F9: STH, TLR4
  Interactions between BAs and Other Viruses (Pathway Figure Optical Character Recognition, )
PMC11012558__F4: CS, EGF, IGF1, TRPV2, TRPV3, TRPV4
  TRPVs and neural stem cell proliferation (Pathway Figure Optical Character Recognition, )
PMC2654411__F3: CYP2C8, CYP3A4, RXRA
  Time-course Comparison of Xenobiotic Activators of CAR and PPARα in Liver (Pathway Figure Optical Character Recognition, )
PMC2683622__F9: IRAK1, IRAK4, MYD88, PKD1, TRAF3, TRAF6
  Protein kinase D1 is essential for MyD88-dependent TLR signaling pathway (Pathway Figure Optical Character Recognition, )
PMC10915940__F1: IFNGR1, IFNGR2, JAK1, JAK2, STAT1
  Canonical signaling pathway of interferon-gamma (Pathway Figure Optical Character Recognition, )
PMC10494518__F1: CBL, CRK, GRB2, IRS1, MTOR, PDK1
  Insulin signaling pathway (Pathway Figure Optical Character Recognition, )
PMC2943133__F2: ECSIT, IRF3, MIP, MYD88, TIRAP, TRAF6
  Toll-like receptor (TLR) signalling is mediated by at least two distinct pathways (Pathway Figure Optical Character Recognition, )
PMC156240__F1: ACY1, CIT, GAPDH
  Xu-5-P is the signal for the coordinated control of lipogenesis (Pathway Figure Optical Character Recognition, )
PMC1380241__F1: COQ2, COQ3, COQ5, COQ6, COQ7
  CoQ10biosynthetic pathway with eight known biosynthetic enzymes denoted as COQ1-COQ8 (Pathway Figure Optical Character Recognition, )
PMC3099592__F2: JAK2, JAK3, STAT6
  Activation of mast cells initiates a cascade of events resulting in Th2 polarization and both positive and negative feedback regulatory loops (Pathway Figure Optical Character Recognition, )
PMC2223843__F2: IRF3, TAB2, TLR3
  TLR3 signaling pathways (Pathway Figure Optical Character Recognition, )
PMC11203986__F7: HIRA, KPNA2, MYC
  HIRA-associated pathway (Pathway Figure Optical Character Recognition, )
PMC1083688__F2: CAT, NLK, POLI, POP1, TBP
  Curbing the nuclear activities of Beta-catenin (Pathway Figure Optical Character Recognition, )
PMC150381__F2: CCND1, CDK2, CDK4, CDK6, SMAD4
  Interplay of the major genetic alteration in pancreatic carcinoma with the cell cycle (Pathway Figure Optical Character Recognition, )
PMC1502564__F3: GFI1, GFI1B, SOCS3
  Model diagrams indicating regulation and function of E47 activity (Pathway Figure Optical Character Recognition, )
PMC10814280__F2: BAX, BCL2, GPR17
  : promotion : inhabition (Pathway Figure Optical Character Recognition, )
PMC10474042__F2: CRBN, MCU, MERTK, ORAI1, STIM1
  Calcium signaling in efferocytosis (Pathway Figure Optical Character Recognition, )
PMC10545798__F1: ABCA1, ABCG1, ACAT1, HMGCR, LDLR, SCAP
  Landscape of cholesterol homeostasis regulation (Pathway Figure Optical Character Recognition, )
PMC10850749__S1: CTSK, MMP9, NFATC1
  Garcinone C attenuates RANKL-induced osteoclast differentiation and oxidative stress by activating Nrf2/HO-1 and inhibiting the NF-kB signaling pathway (Pathway Figure Optical Character Recognition, )
PMC2238789__F2: BOK, CP, ID3, MAF, NLN, RELN
  a Cell processes predicted to be influenced by the top up-regulated priority genes (164 genes showing a differential expression >1 log2) based on in silico analysis employing the ResNet database (PathwayStudio 5.0, Ariadne) (Pathway Figure Optical Character Recognition, )
PMC3089878__F2: LDLR, PC, VLDLR
  Cholesterol transport in the CNS (Pathway Figure Optical Character Recognition, )
PMC11036351__F1: GAL, MB
  Hyper-Responsive Chemiluminescent Probe Reveals Distinct PYRase Activity in Pseudomonas aeruginosa (Pathway Figure Optical Character Recognition, )
PMC2577715__F9: CUL3, KEAP1, MAFK
  Nrf2 and transcriptional regulation of Gamma-GCSh expression (Pathway Figure Optical Character Recognition, )
PMC2614485__F6: GAS1, SKI, SMO
  A simplified Hh signaling pathway, constructed from combined Drosophila and mammalian data (Pathway Figure Optical Character Recognition, )
PMC2173816__F3: BID, CASP3, CASP9, MKKS, PDK1
  Down-regulation of the inflammatory response (Pathway Figure Optical Character Recognition, )
PMC10743093__F3: FOXO4, GPNMB, MTOR
  Schematic illustration highlighting targets of senotherapeutics including senolytics and senomorphics (Pathway Figure Optical Character Recognition, )
PMC10487929__F7: ACE2, AGT, CCL5, IFNG, IL1B, SNCA
  Network connectivity pathway map of ACE2’s downstream effects of simulated SARS-CoV-2 infection on predicted activity of SNCA and PD (Pathway Figure Optical Character Recognition, )
PMC1890551__F4: GCHFR, PAM, PTS, SPR, XDH
  Pteridine synthesis pathway and gene duplications in vertebrates (Pathway Figure Optical Character Recognition, )
PMC206993__F9: CDK2, SMAD2, SMAD3, SPARC
  SPARC-mediated regulation of and coupling to the TGFB signaling system (Pathway Figure Optical Character Recognition, )
PMC10531892__F9: CALR, GAPDH, NLRP3, PYCARD
  Thymoquinone, a Novel Multi-Strike Inhibitor of Pro-Tumorigenic Breast Cancer (BC) Markers: CALR, NLRP3 Pathway and sPD-L1 in PBMCs of HR+ and TNBC Patients (Pathway Figure Optical Character Recognition, )
